# DMRTA2 (DMRT like family A2)

Organism: Homo sapiens
Source: ChEA3, GTEx co-expression library
Content: the 300 genes whose expression follows the factor's most closely across GTEx samples

Co-expressed genes (300):
PITX1, PAX9, EPIST, RNF224, CAPN14, INPP1, TPRXL, ADH7, UGT1A7, GBP6, TGM1, DSG1-AS1, TMPRSS11BNL, ZNF185, DSG3, ZDHHC13, KRT13, RABGGTA, KRT4, CIMAP2, KLK13, TTC22, DYNAP, S100A14, TTLL12,
CFAP20DC, CYP4F29P, SACK1A, CSTA, S100A16, IL1RN, MAB21L4, CYSRT1, ANXA1, RAET1L, TXNDC17, A2ML1, NAA20, RIPK4, CYP4F35P, MUC21, S100A2, GPR78, RHCG, NMU, PRSS27, OTOP3, RMND5B, TMPRSS11A, ABTB3,
CSTB, FTLP10, TGM3, MPZL2, TMPRSS4, ANAPC7, FABP12, GJB2, BARX2, ESPL1, VSIG10L, FAM135A, PADI1, DSC2, TTC9, SERPINB13, CRYBG2, TMEM184A, SPRR3, CLCA3P, KRT16P3, SIM2, LINC02487, SPRR2A, USH1G,
CRABP2, THOC3, FUT6, SPRR1A, KLK10, MALL, TMPRSS11B, EPHA1, FABP5, EVPLL, MAL, LINC00330, TMEM40, CLCA2, LYPD2, FGFBP1, PPL, PRSS22, USP6NL, EPGN, RAET1E, EDAR, LINC00958, GRHL3, SAMD5,
NKX2-8, MKRN3, IL12A-AS1, PPP4R1, MAL2, LY6D, TMPRSS11E, EPHA2, GIPC1, MSGN1, TBX6, FALEC, ANKRD20A11P, RNF223, LINC01269, FUT3, TRIM16, INO80C, ENDOU, ECM1, SOX15, SMAGP, TXN, FOXI2, CALML3,
SPAG17, AQP3, RAB10, CRNN, LINC02323, TMPRSS11F, RAB25, SACK1H, CNFN, LINC02178, IQANK1, GSTP1, IL36A, SPINT2, RHBDL2, N4BP3, TACSTD2, TMPRSS11GP, ALDH3A1, ZNF860, TMPRSS11D, SIX6, MILIP, RAET1G, ERO1A,
KRT78, IGSF1, FBXW10B, STRBP, BAIAP3, RSPH3, NIBAN2, FAM110C, PRL, SNX31, YIPF2, SCRIB, S100A8, SUSD4, KLK12, CSTF2, PTK6, EHF, TECR, VPS4B, POU1F1, GTF3C1, SLC7A1, LHX3, FAM163A,
OR7E14P, RNF183, CHST8, CRYBG1, CD164L2, BPIFB3, POMC, SMARCA4, ADGRF1, HES2, SERPINB1, CAPN1, RANBP9, SERPINB3, GOLGA2, WRNIP1, GJB6, MIR7-3HG, NHERF1, EMP1, HOXB1, NEUROD4, LINC02538, SERPINB2, RASAL1,
MYO15A, SLC7A4, LRRC56, VWA5B1, GPR50-AS1, SAMD9, SPINK5, LINC01964, GH1, LPAR5, COL11A2, ATG9B, STK35, SFN, TSPAN6, NECTIN1, NNAT, NAGK, MEAK7, TP53I3, CITED1, C21orf58, PROM2, FMO9P, SEC24C,
MACROH2A2, SPRR2D, FAR1, SLC4A8, C6orf132, RHOV, CCDC120, GNA15, KRT15, EVPL, ZNRF1, PROP1, PHF21B, ZBTB7C, KRT6A, ARL4D, EPS8L1, PLD2, ASIC4, SLC7A5, COL22A1, RNF222, RBBP8NL, RGS12, REC8,
CCDC181, PYM1, CDKN2AIP, RHOD, ZBTB9, DTX2, BICDL1, RELCH, MAPK13, CSNK1G1, ZFR2, SCEL, SQLE, TVP23B, RCOR1, CFAP95, CDCP1, SPRR1B, LINC01201, MAB21L3, CDKN2A, PLEKHM1, HOOK1, CLIC3, ESRP2,
THSD4, CAMSAP1, GSTO2, TMEM79, BMAL2, TMEM63C, ZSWIM8, TICRR, LAD1, PRRG4, CDRT4, ARHGAP36, LHB, LINC01873, GRHL1, PCSK1N, CASTOR1, UBA6, PLAGL2, C1orf116, CRCT1, METAP1, CMAS, PDE6A, GOLGA2P7
